# Formation of incision complex in GG-NER

Organism: Homo sapiens
Source: Harmonizome dataset Reactome Pathways
Set type: pathway
Association: protein-pathway associations from curated pathways
Measurement: association by literature curation

Genes (20):
CCNH, CDK7, DDB1, DDB2, ERCC1, ERCC2, ERCC3, ERCC4, ERCC5, GTF2H1, GTF2H2, GTF2H3, GTF2H4, MNAT1, RAD23B, RPA1, RPA2, RPA3, XPA, XPC

Link: http://www.reactome.org/PathwayBrowser/#/R-HSA-5696395
